Organism: Dictyostelium discoideum
Source: Gene Ontology annotations
Aspect: cellular component
Evidence codes: IBA biological aspect of ancestor; IDA direct assay; IEA electronic annotation

Genes annotated directly (4):
- ap1g1 (AP-1 complex gamma 1 subunit): part of, IDA PMID:12802059
- DDB_G0270238 (hypothetical protein): part of, IBA
- clc (clathrin light chain): part of, IEA
- chcA (clathrin heavy chain): part of, IEA

Further genes annotated to more specific terms (4):
- ap1s2 (sigma adaptin)
- apm1 (clathrin-adaptor medium chain AP-1)
- ap1s1 (adapter-related protein complex 1 sigma 1B subunit)
- ap1b1 (adaptor-related protein complex 1, beta 1 subunit)

GO term: clathrin coat of trans-Golgi network vesicle
A clathrin coat found on a vesicle of the trans-Golgi network.
Identifier: GO:0030130
Synonyms: clathrin coat of TGN vesicle
Parent terms: is a clathrin vesicle coat; part of Golgi apparatus; part of trans-Golgi network transport vesicle membrane
Child terms with annotated genes: AP-1 adaptor complex (5)
